Organism: Drosophila melanogaster
Source: FlyEnrichr library GO Biological Process GeneRIF Predicted zscore
Set type: genes predicted for the term from their co-expression with genes already linked to it

Genes (35):
18w bowl ci CtBP Dlish dlp drl ds ec ed en exd Fas3 fj ft fz2 Gli ihog Inx2 Inx3 mth nkd Nrx-IV ogre robo2
Ser shg sinu tkv Tollo trn uif wg wls Wnt5

Gene set: Notch receptor processing (GO:0007220)
